Organism: Homo sapiens
Source: Enrichr library huMAP
Set type: proteins that physically interact with the named protein or belong to its complex
Resource: http://proteincomplexes.org/

Genes (27):
MRPL30, MRPL58, MRPL53, MRPL21, MRPL24, MRPL13, MRPL47, MRPL14, MRPL32, MRPL28, MRPL55, MRPL52, MRPL4, MRPL19, MRPL3, MRPL10, MRPS18A, MRPL22, MRPL2, MRPL54, MRPL50, MRPL48, MRPL9, MRPL12, MRPL38,
MRPL34, MRPL43

Set: MRPL35
